Organism: Homo sapiens
Source: Harmonizome dataset CTD Gene-Chemical Interactions
Set type: chemical
Association: gene-chemical associations by manual literature curation
Measurement: association by literature curation

Genes (34):
PANX1, NOS2, IL6, AKR1C1, AKR1C2, CASR, ASIC5, AR, GSTP1, KCNK10, CFTR, GRM1, BEST1, PTGS2, GSTA3, CHRM1, KISS1R, AKR1C3, PPARA, TRPM4, SELL, AKR1C4, TRPC6, SLC6A11, IL1A,
LDLR, KISS1, PPARG, KCNK4, TNF, TRPM2, LEP, KCNH2, KCNK2

Gene set: Flufenamic Acid
Link: http://ctdbase.org/detail.go?type=chem&acc=D005439
